Set: Human parainfluenza virus 1 strain Washington/1964 C protein (gene: C)
Species: Homo sapiens
Database: Enrichr library Virus-Host PPI P-HIPSTer 2020
Set type: human proteins that interact, or are predicted to interact, with a virus or viral protein
Resource: http://phipster.org/

Genes (18):
- APP (amyloid beta precursor protein)
- ATM (ATM serine/threonine kinase)
- BAG3 (BAG cochaperone 3)
- CDK2 (cyclin dependent kinase 2)
- CSNK2A1 (casein kinase 2 alpha 1)
- GRB2 (growth factor receptor bound protein 2)
- GSK3B (glycogen synthase kinase 3 beta)
- SFN (stratifin)
- SRC (SRC proto-oncogene, non-receptor tyrosine kinase)
- STAT1 (signal transducer and activator of transcription 1)
- STAT3 (signal transducer and activator of transcription 3)
- TRIB3 (tribbles pseudokinase 3)
- YWHAB (tyrosine 3-monooxygenase/tryptophan 5-monooxygenase activation protein beta)
- YWHAE (tyrosine 3-monooxygenase/tryptophan 5-monooxygenase activation protein epsilon)
- YWHAG (tyrosine 3-monooxygenase/tryptophan 5-monooxygenase activation protein gamma)
- YWHAH (tyrosine 3-monooxygenase/tryptophan 5-monooxygenase activation protein eta)
- YWHAQ (tyrosine 3-monooxygenase/tryptophan 5-monooxygenase activation protein theta)
- YWHAZ (tyrosine 3-monooxygenase/tryptophan 5-monooxygenase activation protein zeta)
